zinc chloride
Homo sapiens, DrugCentral

Targets (7):
- CA2 (carbonic anhydrase 2): pIC50 5.936; enzyme
- EGFR (epidermal growth factor receptor): pIC50 5.66; kinase
- FYN (FYN proto-oncogene, Src family tyrosine kinase): pIC50 5.726; kinase
- GPR39 (G protein-coupled receptor 39): pEC50 8.44; gpcr
- PPP3CA (protein phosphatase 3 catalytic subunit alpha): pIC50 5.958; enzyme
- SLC6A2 (solute carrier family 6 member 2): pKi 5.158; transporter
- UBE2T (ubiquitin conjugating enzyme E2 T): pKd 4.8; unclassified
